GO term: histone reader activity
Species: Bos taurus
Database: Gene Ontology annotations
Description: A chromatin adaptor activity that brings together a protein and a specific form of histone, either modified by a post-translational modification, or the unmodified form. Histone readers have roles in many processes, including in centromere function or in modulating the accessibility of cis-regulatory regions to the transcription machinery.
Identifier: GO:0140566
Synonyms: histone reader
Parent terms: is a chromatin-protein adaptor activity
Child terms with annotated genes: ubiquitin-modified histone reader activity (4); histone H3 reader activity (40); histone H4 reader activity (10)
Aspect: molecular function
Evidence codes: IBA biological aspect of ancestor; IEA electronic annotation; ISS sequence or structural similarity

Genes annotated directly (5):
- BRD3 (bromodomain containing 3): enables, IBA; IEA
- CHD1L (chromodomain helicase DNA binding protein 1 like): enables, ISS
- MDC1 (mediator of DNA damage checkpoint 1): enables, IBA; IEA
- STK38 (serine/threonine kinase 38): enables, ISS
- TONSL (tonsoku like, DNA repair protein): enables, IEA; ISS

Genes annotated directly: enables, IBA (8):
WDR5, BRD2, JADE1, BRPF3, BRPF1, BRD9, MLLT6, MLLT10

Genes annotated directly: enables, IEA (5):
PHIP, TP53BP1, PIH1D1, ZCWPW1, HDGFL2

Further genes annotated to more specific terms (46):
- ING1 (inhibitor of growth family member 1)
- TRIM24 (tripartite motif containing 24)
- KMT2E (lysine methyltransferase 2E (inactive))
- CBX4 (chromobox 4)
- BRD7 (bromodomain containing 7)
- H1-2 (H1.2 linker histone, cluster member)
- KDM4A (lysine demethylase 4A)
- PWWP2A (PWWP domain containing 2A)
- CBX2 (chromobox 2)
- DPPA3 (developmental pluripotency associated 3)
- DNAJC2 (DnaJ heat shock protein family (Hsp40) member C2)
- UHRF1 (ubiquitin like with PHD and ring finger domains 1)
- ING4 (inhibitor of growth family member 4)
- MLLT3 (MLLT3 super elongation complex subunit)
- TNRC18 (trinucleotide repeat containing 18)
- LRWD1 (leucine rich repeats and WD repeat domain containing 1)
- MBTD1 (mbt domain containing 1)
- SUV39H2 (SUV39H2 histone lysine methyltransferase)
- SPIN2 (spindlin family, member 2)
- PHF1 (PHD finger protein 1)
- DNMT1 (DNA methyltransferase 1)
- TAF7 (TATA-box binding protein associated factor 7)
- ZMYND8 (zinc finger MYND-type containing 8)
- PHF19 (PHD finger protein 19)
- UIMC1 (ubiquitin interaction motif containing 1)
- TDRD3 (tudor domain containing 3)
- TAF3 (TATA-box binding protein associated factor 3)
- ZCWPW2 (zinc finger CW-type and PWWP domain containing 2)
- CHD8 (chromodomain helicase DNA binding protein 8)
- CXXC1 (CXXC finger protein 1)
- CHD5 (chromodomain helicase DNA binding protein 5)
- L3MBTL2 (L3MBTL histone methyl-lysine binding protein 2)
- ING2 (inhibitor of growth family member 2)
- RAG2 (recombination activating 2)
- PHF13 (PHD finger protein 13)
- ZMYND11 (zinc finger MYND-type containing 11)
- SUV39H1 (SUV39H1 histone lysine methyltransferase)
- YEATS4 (YEATS domain containing 4)
- PWP1 (PWP1 homolog, endonuclein)
- HLTF (helicase like transcription factor)
- MSL3 (MSL complex subunit 3)
- SPIN1 (spindlin 1)
- NCAPG2 (non-SMC condensin II complex subunit G2)
- RNF169 (ring finger protein 169)
- ING3 (inhibitor of growth family member 3)
- BRDT (bromodomain testis associated)
